Set: ARIH1
Species: Homo sapiens
Database: Enrichr library BioPlex 2017
Set type: proteins that physically interact with the named protein or belong to its complex
Resource: http://bioplex.hms.harvard.edu/

Genes (69):
KATNA1, KCTD3, KCTD10, CREB5, TNFAIP1, BBX, PRPF31, ISL1, TCEANC2, ZNF35, KLHL7, PDCD2L, KLHDC3, PIP5K1A, JUN, DDX47, RBM42, ATF1, ECT2, ZNF687, SRBD1, KBTBD7, MAGEE2, BATF3, KLHDC2,
RNF138, TGIF2LY, CREB1, FBXW11, CCN2, CAMKV, ZFP41, RHOBTB2, SPANXN3, ZNF501, UBE2L3, FBXL15, BTRC, ATF7, TNFAIP3, ISL2, HAUS7, UHRF1, CRAMP1, KBTBD6, SELENOH, ZNF852, HOXA10, ATF2, FBXL5,
KCTD9, PUS7L, ZNF263, SHKBP1, JUND, HOXB9, PLCD3, EPN3, THYN1, CUL1, KCTD13, IRF9, JUNB, SPOP, SETD7, FBXW2, TULP3, HOXC9, TEFM
